# (25R)-26-Hydroxycholesterol

Organism: Homo sapiens
Source: Probes & Drugs

Targets (4):
- GPR183 (G protein-coupled receptor 183): agonist; biochemical pActivity 5.52
- OSBP (oxysterol binding protein): biochemical pActivity 7.17
- NR1H3 (nuclear receptor subfamily 1 group H member 3): agonist; biochemical pActivity 7.1
- NR1H2 (nuclear receptor subfamily 1 group H member 2): agonist; biochemical pActivity 7.15
